microRNA set: Tardbp
Species: Mus musculus
Database: miEAA, miRTarBase mature

microRNAs (2):
- mmu-miR-297a-5p
- mmu-miR-340-5p
